muscle tendon junction (GO:0005927)
Drosophila melanogaster, FlyEnrichr library GO Cellular Component 2018

Set type: genes annotated to a Gene Ontology cellular component

Genes (14):
- Abl (Abl tyrosine kinase)
- chas (chascon)
- Kank (kank)
- kon (kon-tiki)
- LRR (Leucine-rich repeat)
- Lrt (Leucine-rich tendon-specific protein)
- mys (myospheroid)
- Pax (Paxillin)
- shot (short stop)
- slow (slowdown)
- Swip-1 (Swiprosin-1)
- Tsp (Thrombospondin)
- wech (wech)
- Zasp52 (Z band alternatively spliced PDZ-motif protein 52)
